GO term: ureter urothelium development
Species: Gallus gallus
Database: Gene Ontology annotations
Description: The process whose specific outcome is the progression of the urothelium of the ureter over time, from its formation to the mature structure. The urothelium is an epithelium that makes up the epithelial tube of the ureter.
Identifier: GO:0072190
Synonyms: ureter epithelium development
Parent terms: is a epithelium development; part of ureter development
Aspect: biological process
Evidence codes: IEA electronic annotation

Genes annotated directly (2):
- OSR1 (odd-skipped related transciption factor 1): involved in, IEA
- SOX9 (SRY-box 9): involved in, IEA
